# positive regulation of chromosome segregation

Organism: Dictyostelium discoideum
Source: Gene Ontology annotations
Aspect: biological process
Evidence codes: IDA direct assay

Any process that activates or increases the frequency, rate or extent of chromosome segregation, the process in which genetic material, in the form of chromosomes, is organized and then physically separated and apportioned to two or more sets.

Genes annotated directly (1):
- DDB_G0288147 (PKC domain-containing protein, PE/DAG binding): involved in, IDA PMID:28257811

Identifier: GO:0051984
Synonyms: up regulation of chromosome segregation; up-regulation of chromosome segregation; upregulation of chromosome segregation
Parent terms: is a regulation of chromosome segregation; is a positive regulation of cell cycle process
Regulates: positively regulates chromosome segregation
